# positive regulation of protein catabolic process

Organism: Drosophila melanogaster
Source: Gene Ontology annotations
Aspect: biological process
Evidence codes: IDA direct assay; IGI genetic interaction; IMP mutant phenotype

Any process that activates or increases the frequency, rate or extent of the chemical reactions and pathways resulting in the breakdown of a protein by the destruction of the native, active configuration, with or without the hydrolysis of peptide bonds.

Genes annotated directly (17):
- vih (vihar): involved in, IMP PMID:15458643
- CSN5 (COP9 signalosome subunit 5): involved in, IMP PMID:12737805
- pll (pelle): involved in, IMP PMID:26824654
- Cul4 (Cullin 4): involved in, IMP PMID:18381890
- SAK (Sak kinase): involved in, IMP PMID:21987638
- Tnks (tankyrase): involved in, IMP PMID:24768997
- dco (discs overgrown): involved in, IDA PMID:17893330
- gus (gustavus): involved in, IMP PMID:20123973
- pic (piccolo): involved in, IMP PMID:18381890
- Fsn (F-box synaptic protein): involved in, IMP PMID:20123973
- slmb (supernumerary limbs): involved in, IGI with POSH, crb PMID:29440430
- RabX1 (RabX1): involved in, IMP PMID:32059769
- Fbw5 (F-box and WD repeat domain containing 5): involved in, IMP PMID:18381890
- POSH (Plenty of SH3s): involved in, IGI with crb, slmb PMID:29440430
- Lon (Lon protease): involved in, IMP PMID:24874806
- ctrip (circadian trip): involved in, IMP PMID:21525955
- rdx (roadkill): involved in, IMP PMID:16651542; IGI with ci (part of negative regulation of smoothened signaling pathway) PMID:23216924

Further genes annotated to more specific terms (58):
scny, ari-1, Usp2, Roc1a, cort, Cul1, sgg, Socs36E, fzy, Axn, phyl, CG8405, CkIalpha, muskelin, Ufd1, CG4497, Dlish, Sou, abo, Pka-C1, CG13887, wds, CG31855, CG13605, Usp5,
RanBPM, SkpA, sina, CG9962, ex, trbl, eIF4A, UbcE2H, CG9951, Kcmf1, sip3, EloB, Rnf146, rpr, PI31, Pomp, fzr2, CG2577, Ufd4, poe, ebi, Apc2, TER94, Ubc6, STUB1,
Xbp1, Cul2, fzr, EloC, sordd1, Vhl, CG12147, Fbl6

Identifier: GO:0045732
Synonyms: positive regulation of cellular protein breakdown; positive regulation of cellular protein catabolic process; positive regulation of cellular protein catabolism; positive regulation of cellular protein degradation; positive regulation of protein breakdown; positive regulation of protein catabolism
Parent terms: is a positive regulation of catabolic process; is a regulation of protein catabolic process; is a positive regulation of protein metabolic process
Regulates: positively regulates protein catabolic process
Child terms with annotated genes: positive regulation of proteasomal protein catabolic process (54); positive regulation of protein catabolic process in the vacuole (1); positive regulation of ubiquitin-dependent protein catabolic process (55)
